microRNA set: COTL1
Species: Homo sapiens
Database: miEAA, miRTarBase mature

microRNAs (35):
hsa-miR-1-3p, hsa-miR-1205, hsa-miR-127-3p, hsa-miR-1273h-3p, hsa-miR-1286, hsa-miR-147a, hsa-miR-193b-3p, hsa-miR-3166, hsa-miR-3169, hsa-miR-320a-3p, hsa-miR-331-3p, hsa-miR-3612, hsa-miR-3911, hsa-miR-3936, hsa-miR-4418, hsa-miR-449b-3p, hsa-miR-4695-5p, hsa-miR-4722-5p, hsa-miR-4740-5p, hsa-miR-4755-3p, hsa-miR-4771, hsa-miR-4786-3p, hsa-miR-5006-5p, hsa-miR-501-5p, hsa-miR-506-3p,
hsa-miR-509-3-5p, hsa-miR-509-5p, hsa-miR-548ad-3p, hsa-miR-6124, hsa-miR-644a, hsa-miR-650, hsa-miR-6890-3p, hsa-miR-744-5p, hsa-miR-7843-3p, hsa-miR-873-5p
